Organism: Homo sapiens
Source: Enrichr library GlyGen Glycosylated Proteins 2022
Set type: proteins carrying a glycan
Resource: https://www.glygen.org/

Genes (11):
SMC4 GLS ADNP HYOU1 CP MAST1 CNTN4 SMPD1 SERPING1 ORM1 EPG5

Gene set: G36670VW
